ATF5 (activating transcription factor 5)
Homo sapiens, ChEA3 tissue library, lung

Content: genes co-expressed with the factor in samples of this tissue

Co-expressed genes (300):
NEB, KIF1A, MYCN, DDX1, MYB, FEV, RIMS3, MNX1, CHRNB2, TMEM179, PCDH8, SCRT1, SHISA7, CACNA1B, WASF1, ACTL6B, TMPRSS3, KIF5A, RIMBP2, LHFPL4, HCN3, SRL, CHRM4, TCEAL5, IL17RB,
UBE2QL1, ATP2B3, POU2F3, DSCAML1, FOXN4, NBAS, BEX1, ANKRD13B, BRSK2, GRIK3, SKOR1, PPM1E, NRXN2, CRHR2, MAST2, NKAIN1, HOXC4, MAZ, DPYSL3, RAB39A, HES6, RSPO4, GPR12, H2AX, SELENOV,
H1-0, HOXD3, SYN1, RP4-604G5.3, UBE2SP2, HOXD9, PRRT4, AVIL, GDAP1L1, ESPN, SLC7A1, SULT4A1, GLB1L2, SOHLH1, BSN, ASCL2, GRIK5, SNRNP200, CCDC177, NMNAT2, GAL3ST3, CUX2, BRSK1, ADGRL1, GRM8,
CELSR3, NXPH4, SPTBN4, SF3A2, TMEM178B, MCM7, CACNG5, TFDP1, DLL3, APLP1, MED25, RBM42, IGSF21, LIG1, CDH22, SMARCD1, NCAN, PODXL2, POU2AF2, RIMS4, PRPH, CHD5, RP11-958N24.2, HMX3, FBXO41,
SCAMP5, CRMP1, GDI1, PRKCSH, NMU, YBX1, MCM2, VENTXP5, FGF21, ZBTB12, SPINDOC, GPRIN1, CDK5R2, HOXD10, DLGAP3, AP1S1, NRSN2, MPP2, DPYSL5, PDZD4, MARCKSL1, NCAPD3, SCML2, ADCY1, USP11,
HGH1, CARMIL3, EN2, SEPTIN3, XKR7, UNC13A, GNB1, ATP1A3, OLFM1, NUCLEOLIN, TP73, ARHGAP33, CERS1, NT5DC2, TUBA1A, CERS6, PTMS, CNTFR, ZNF777, KCNC1, FAM171A2, OR7E99P, HNRNPUL2-BSCL2, CCDC92B, TMEM121B,
TMEM201, TMEM198, MTCL3, KCNH2, C2CD4C, DGKZ, CNOT3, SEMA6C, SLIT1, CAMK2N2, SYP, KLC2, BCORL1, LHX2, BMX, FOXO6, PNMA3, ACTL8, KDM4D, AC138647.1, CNIH2, AL049829.1, INA, PDX1, PLEKHG5,
ADGRB2, ADAM22, CELF3, CASR, BSG, TRIM28, RP11-834C11.12, HMX2, SMPD4, SRRM3, TAF15, LMO1, TMEM132E, HMGA1P1, LINGO1, SYT6, GAPDHP40, RTN3, STMN3, CCDC106, ILF3, TRPC5, PA2G4, BOLA2B, POM121B,
CRACD, MAPK8IP2, HSPBP1, PAQR4, MAP7D2, SCAMP3, ALKAL1, ELOVL2, ATXN2L, HOXA10, HOXD11, H1-10, ATAD3A, U2AF2, UBE2SP1, PRPF19, WNK2, FXYD6, PTPRT, PKMP5, EFNA3, PSG10P, DEAF1, NASP, KCNH4,
SLC25A22, CCL1, LSM14B, SOX12, BMP7, CLPSL2, ELK1, PRRC2A, COPG2, ASPHD1, STX5, NCAM1, PEX5L, NTSR1, RP11-728D14.6, RP11-609L3.1, EZH2, E2F1, RUVBL1, SCAF1, MEST, YKT6, CLPTM1, STRN4, NONO,
CHERP, SMG7, ELFN2, HPCA, CDC123, SV2A, RP11-555K2.2, TMED9, MTG1, NUS1P3, MTHFD1, PSD2, LHX3, FBRSL1, GIT1, DOCK3, RECQL4, LRFN4, FGD1, SAMD1, RNF121, NRBF2P1, TRIM9, MPRIPP1, UBTF,
PARP1, CAPRIN1, POLE, RP11-640N20.6, CBX2, RP11-857B24.3, RP11-83M16.4, SLC39A9, PTBP1, HDAC2, TMEM63C, DPYSL4, SETP1, SSRP1, JPH3, KDM1A, B4GALNT4, HNRNPM, TUBGCP3, PUSL1, ATP8B1, RBM38, QSOX2, REC8, FBLL1
